protein kinase inhibitor activity
Gallus gallus, Gene Ontology annotations

Binds to and stops, prevents or reduces the activity of a protein kinase.

Identifier: GO:0004860
Parent terms: is a kinase inhibitor activity; is a protein kinase regulator activity
Child terms with annotated genes: protein serine/threonine kinase inhibitor activity (35); protein tyrosine kinase inhibitor activity (9)
Aspect: molecular function
Evidence codes: IBA biological aspect of ancestor; IEA electronic annotation; ISS sequence or structural similarity

Genes annotated directly (4):
- DNAJC3 (DnaJ heat shock protein family (Hsp40) member C3): enables, ISS
- PRKRIP1 (PRKR interacting protein 1 (IL11 inducible)): enables, IBA; IEA
- SH3BP5 (SH3 domain binding protein 5): enables, IBA; IEA
- SPRY4 (sprouty RTK signaling antagonist 4): enables, IBA; IEA

Genes annotated directly: enables, IEA (16):
- NOLC1 (nucleolar and coiled-body phosphoprotein 1)
- SMCR8 (Smith-Magenis syndrome chromosome region, candidate 8)
- GSKIP (GSK3B interacting protein)
- GPRC5B (G protein-coupled receptor class C group 5 member B)
- SOCS3 (suppressor of cytokine signaling 3)
- MBIP (MAP3K12 binding inhibitory protein 1)
- ALG3 (ALG3, alpha-1,3- mannosyltransferase)
- DEPTOR (DEP domain containing MTOR-interacting protein)
- YWHAB (tyrosine 3-monooxygenase/tryptophan 5-monooxygenase activation protein beta)
- QARS (glutaminyl-tRNA synthetase)
- ANKLE2 (ankyrin repeat and LEM domain containing 2)
- PARVA (parvin alpha)
- TRIB1 (tribbles pseudokinase 1)
- CAMK2N1 (calcium/calmodulin dependent protein kinase II inhibitor 1)
- CDKN1B (cyclin dependent kinase inhibitor 1B)
- HEXIM1 (hexamethylene bisacetamide inducible 1)

Genes annotated directly: enables, IBA (5):
- SPRY2 (sprouty RTK signaling antagonist 2)
- CDKN1A (cyclin dependent kinase inhibitor 1A)
- PAK1IP1 (PAK1 interacting protein 1)
- SPRY1 (sprouty RTK signaling antagonist 1)
- SPRY3 (sprouty RTK signaling antagonist 3)

Further genes annotated to more specific terms (37):
- ATAD3B (ATPase family, AAA domain containing 3B)
- A0A8V0YBG2
- CDKN2B (cyclin dependent kinase inhibitor 2B)
- CIT (citron rho-interacting serine/threonine kinase)
- PRKAR2A (protein kinase cAMP-dependent type II regulatory subunit alpha)
- HSPA5 (heat shock 70kDa protein 5 (glucose-regulated protein, 78kDa))
- HTRA2 (HtrA serine peptidase 2)
- KAT2B (lysine acetyltransferase 2B)
- PRKAR1A (protein kinase cAMP-dependent type I regulatory subunit alpha)
- PTPRB (protein tyrosine phosphatase, receptor type B)
- ANKRD42 (ankyrin repeat domain 42)
- CAV1 (caveolin 1)
- HYAL2 (hyaluronidase 2)
- LOC419242 (DEP domain containing MTOR-interacting protein)
- CIB1 (calcium and integrin binding family member 1)
- PKIG (protein kinase (cAMP-dependent, catalytic) inhibitor gamma)
- HSPB1 (heat shock protein family B (small) member 1)
- SPRED1 (sprouty related EVH1 domain containing 1)
- RPTOR (regulatory associated protein of MTOR complex 1)
- PKIA (protein kinase (cAMP-dependent, catalytic) inhibitor alpha)
- PPEF2 (protein phosphatase with EF-hand domain 2)
- RACK1 (receptor for activated C kinase 1)
- LOC101751545 (cyclin-dependent kinase inhibitor 1-like)
- PRKAG2 (protein kinase AMP-activated non-catalytic subunit gamma 2)
- PREX2 (phosphatidylinositol-3,4,5-trisphosphate dependent Rac exchange factor 2)
- PRKAR2B (protein kinase cAMP-dependent type II regulatory subunit beta)
- PREX1 (phosphatidylinositol-3,4,5-trisphosphate dependent Rac exchange factor 1)
- INKA2 (inka box actin regulator 2)
- LRP6 (LDL receptor related protein 6)
- PTPRC (protein tyrosine phosphatase, receptor type C)
- IBTK (inhibitor of Bruton tyrosine kinase)
- CDKN1C (cyclin dependent kinase inhibitor 1C)
- CEP43 (centrosomal protein 43)
- FAM212A (family with sequence similarity 212 member A)
- DUSP22 (dual specificity phosphatase 22)
- PKIB (protein kinase (cAMP-dependent, catalytic) inhibitor beta)
- DUSP3 (dual specificity phosphatase 3)
